GO term: purine nucleoside binding
Species: Escherichia coli K-12
Database: Gene Ontology annotations
Description: Binding to a purine nucleoside, a compound consisting of a purine base linked either to ribose or deoxyribose.
Identifier: GO:0001883
Parent terms: is a nucleoside binding
Aspect: molecular function
Evidence codes: IEA electronic annotation

Genes annotated directly (1):
- ymdB (2'-O-acetyl-ADP-ribose deacetylase, regulator of RNase III activity): enables, IEA
